# oxidosqualene cyclase activity

Organism: Arabidopsis thaliana
Source: Gene Ontology annotations
Aspect: molecular function
Evidence codes: IDA direct assay; IEA electronic annotation

Catalysis of the cyclization of (S)-2,3-epoxysqualene to form a triterpene.

Genes annotated directly (1):
- AT1G78500 (Terpenoid cyclases family protein): enables, IDA PMID:17263431; IEA

Genes annotated directly: enables, IEA (8):
MRN1, BARS1, LAS1, THAS1, PEN3, AT1G78480, AT3G29255, PEN1

Further genes annotated to more specific terms (6):
LUP2 CAS1 BAS CAMS1 LUP5 LUP1

Identifier: GO:0031559
Synonyms: 2,3-oxidosqualene cyclase activity
Parent terms: is a intramolecular transferase activity
Child terms with annotated genes: lanosterol synthase activity (1); cycloartenol synthase activity (1); marneral synthase activity (1); arabidiol synthase activity (1); lupeol synthase activity (4); beta-amyrin synthase activity (12); alpha-amyrin synthase activity (1); thalianol synthase activity (1); baruol synthase activity (1)
